lytic vacuole (GO:0000323)
Danio rerio, FishEnrichr library GO Cellular Component 2018

Set type: genes annotated to a Gene Ontology cellular component

Genes (74):
manba, rab7b, lamtor4, mcoln1b, si:dkey-228a15, tmem150ab, si:dkey-228d14, LOC100333521, slc17a5, ctss1, uvrag, rragcb, ctsk, mcoln1a, ppt1, zgc:174153, zgc:103438, tpcn2, dram2b, ctsz, si:dkey-183k8, tmem150c, ctsf, snx14, zgc:123103,
ppt2a.3, tmem175, si:dkey-13a21, neu1, si:dkey-239j18, cts12, zgc:154058, tmem150aa, si:dkey-26g8, ppt2a.1, si:ch73-95l15, ctsl, tinagl1, ctsh, galcb, ctsll, ctslb, rraga, slc38a9, galca, fgf8a, si:ch1073-513e17, fuca1.1, ctss2, ctsc,
zgc:110239, rilp, zgc:174855, gusb, aga, glmp, fuca2, rragd, si:dkey-267n13, rragca, tmem150b, ppt2a.2, dram1, ppt2a.4, cln3, zgc:100918, ctsba, ctso, ctsbb, ctsla, ppt2b, smpd1, rab7a, si:dkey-269i1
